# AUGCUAG

Organism: Homo sapiens
Source: miEAA, miRBase Seed family mature

microRNAs (1):
- hsa-miR-3146
